# diacylglycerol catabolic process

Organism: Homo sapiens
Source: Gene Ontology annotations
Aspect: biological process
Evidence codes: IBA biological aspect of ancestor; IDA direct assay; IEA electronic annotation; IMP mutant phenotype; ISS sequence or structural similarity

The chemical reactions and pathways resulting in the breakdown of diacylglycerol, a glyceride in which any two of the R groups (positions not specified) are acyl groups while the remaining R group can be either H or an alkyl group.

Genes annotated directly (7):
- AADAC (arylacetamide deacetylase): involved in, ISS; IBA; IEA
- APOA2 (apolipoprotein A2): involved in, IDA PMID:14967812
- DAGLA (diacylglycerol lipase alpha): involved in, IDA PMID:14610053; IMP PMID:23502535; IBA
- DAGLB (diacylglycerol lipase beta): involved in, IBA
- DGKD (diacylglycerol kinase delta): involved in, IEA
- LIPE (lipase E, hormone sensitive type): involved in, ISS
- PLB1 (phospholipase B1): involved in, IEA

Identifier: GO:0046340
Synonyms: diacylglycerol breakdown; diacylglycerol catabolism; diacylglycerol degradation; diglyceride catabolism
Parent terms: is a diacylglycerol metabolic process; is a acylglycerol catabolic process
